# Bilateral ptosis

Organism: Homo sapiens
Source: DisGeNET, all sources
Class: Finding

Score 0.1 to 0.3 (50):
- AEBP1 (AE binding protein 1)
- PHOX2A (paired like homeobox 2A)
- ATRX (ATRX chromatin remodeler)
- DBH (dopamine beta-hydroxylase)
- DES (desmin)
- DGUOK (deoxyguanosine kinase)
- GCK (glucokinase)
- GSN (gelsolin)
- INS (insulin)
- PDX1 (pancreatic and duodenal homeobox 1)
- KCNJ11 (potassium inwardly rectifying channel subfamily J member 11)
- KRAS (KRas proto-oncogene, GTPase)
- LAMB2 (laminin subunit beta 2)
- MIPEP (mitochondrial intermediate peptidase)
- KMT2A (lysine methyltransferase 2A)
- MUSK (muscle associated receptor tyrosine kinase)
- NDUFB8 (NADH:ubiquinone oxidoreductase subunit B8)
- NDUFS2 (NADH:ubiquinone oxidoreductase core subunit S2)
- PAH (phenylalanine hydroxylase)
- PLAGL1 (PLAG1 like zinc finger 1)
- PLEC (plectin)
- PTCH1 (patched 1)
- PTPN11 (protein tyrosine phosphatase non-receptor type 11)
- RAD21 (RAD21 cohesin complex component)
- STAT3 (signal transducer and activator of transcription 3)
- ABCC8 (ATP binding cassette subfamily C member 8)
- SURF1 (SURF1 cytochrome c oxidase assembly factor)
- TK2 (thymidine kinase 2)
- COLQ (collagen like tail subunit of asymmetric acetylcholinesterase)
- ST3GAL5 (ST3 beta-galactoside alpha-2,3-sialyltransferase 5)
- SCO2 (synthesis of cytochrome C oxidase 2)
- CERT1 (ceramide transporter 1)
- TUBB3 (tubulin beta 3 class III)
- PMPCA (peptidase, mitochondrial processing subunit alpha)
- ADNP (activity dependent neuroprotector homeobox)
- NDUFAF3 (NADH:ubiquinone oxidoreductase complex assembly factor 3)
- AUTS2 (activator of transcription and developmental regulator AUTS2)
- RRM2B (ribonucleotide reductase regulatory TP53 inducible subunit M2B)
- ACTL6B (actin like 6B)
- SETD5 (SET domain containing 5)
- ASXL2 (ASXL transcriptional regulator 2)
- KIF21A (kinesin family member 21A)
- PACS1 (phosphofurin acidic cluster sorting protein 1)
- NGLY1 (N-glycanase 1)
- TWNK (twinkle mtDNA helicase)
- HYMAI (hydatidiform mole associated and imprinted)
- TBC1D24 (TBC1 domain family member 24)
- RNASEH1 (ribonuclease H1)
- STAC3 (SH3 and cysteine rich domain 3)
- ZFP57 (ZFP57 zinc finger protein)

UMLS: C1865916
